Organism: Canis lupus familiaris
Source: Gene Ontology annotations
Aspect: biological process
Evidence codes: IBA biological aspect of ancestor; IEA electronic annotation

Genes annotated directly: involved in, IBA (16):
CPLX1, CPLX3, CPLX4, DLGAP1, DLGAP2, DLGAP4, GRIA1, GRIA3, GRID1, GRID2, GRIK3, GRIK5, GRIN3A, GRIN3B, NXPH2, NXPH3

Genes annotated directly: involved in, IBA; IEA (12):
NTF3, NXPH4, GRIK2, PXK, BCR, ARRB2, BDNF, NGF, DLGAP3, IQSEC2, PRKN, NTF4

Genes annotated directly: involved in, IEA (36):
GNAI2, EPHA7, PTPRS, CNTNAP4, ARC, PLPPR4, EPHB1, RTN4, LRRC4, NPTN, LRRK2, GLRA2, LRRC4C, PRKAR1B, CDH11, NTNG2, PACSIN2, BTBD9, SYNGAP1, RPS6KB1, GRIN2C, GRIN2A, SHANK3, DGKE, SLC6A6,
EIF4EBP2, CACNA1A, ITGB1, ARHGAP44, WNT3A, SYNGR1, SHANK1, GPER1, UBE3A, CHRNA7, CX3CR1

Further genes annotated to more specific terms (203):
CLMP FMR1 GRIN2B PREPL SHISA9 GRIN1 BRSK1 CSPG5 RAPSN MIR433 GRM2 SHISA6 F2R GRM8 CBLN1 PRKCG SLC7A10 ZDHHC12 CBLN2 MIR320 GPR158 SLC8A3 FBXO45 TMEM25 PLAT
GRM1 CUX2 SCGN SORCS2 NLGN2 CRHR2 MIR324 C1QL3 CLN3 CCR2 SLC24A2 NEFL RIMS3 GRM6 CHRNA2 CDC20 GRM4 C1QL4 HOMER3 SNX14 NSMF MCTP2 SYT8 SYT13 RAP1A
LGI1 CCL2 LAMP5 DRD2 CHRNA6 MAPKAPK5 OPHN1 STX4 CACNG3 CACNG5 EFNB3 CNR2 ERC2 FXR1 SV2B PLCL1 RAB3A LOC479600 MIR421 APOE INA CHRNA4 ZDHHC3 DVL1 CPLX2
PLCL2 ATG5 GRIN2D CHRNB3 DTNBP1 FBXL20 C1QL2 ERC1 SLC1A1 ACE CHRNA3 BRAF MAPKAPK2 SCT LZTS1 CASK CAMK2B CLSTN2 CLSTN3 CAMK2A GPR151 RIMS2 HCRT NGFR ACP4
CHRNA5 RAB5A CACNG7 ABL1 TSPOAP1 GRM5 SLC24A1 AKAP5 CNRIP1 SORCS3 CACNG8 MCTP1 SHISA8 GSK3B ZDHHC17 OXTR KIF5B LGMN GRM7 NRN1 SYP PRKACA ADGRB1 CACNG2 EPHB2
CALB1 FXR2 CALB2 STX1B CAMK2G SHISA7 SYT2 DRD4 CHRM1 IGSF21 ATF4 NTRK2 JPH3 PMCH OPRM1 NALCN PNKD NPAS4 CHRNA1 CACNG4 SLC38A1 NFATC4 RIMS1 NEUROD2 SYAP1
MIR95 HOMER1 KCNB1 GUCY1A1 EPHA4 FBXO2 MIR545 SYN1 ATAD1 NCDN NLGN1 NOG YWHAG WNT5A VGF CHRD TNF JPH4 KCTD13 RASGRF2 DCC CYP46A1 ADRA2A NPS CBLN3
C22orf39 RIMS4 NEURL1 C1QTNF3 PRKCB MAPKAPK3 FAAH CDK5 ADRB2 BGLAP UNC13C SLC4A8 HIP1 MAPK8IP2 NETO1 SNAPIN CAMK2D ANAPC2 PLK2 GRM3 SV2C GLRA3 FAM107A DRD3 MIR342
SYNPO NMU CRHR1

GO term: modulation of chemical synaptic transmission
Any process that modulates the frequency or amplitude of synaptic transmission, the process of communication from a neuron to a target (neuron, muscle, or secretory cell) across a synapse. Amplitude, in this case, refers to the change in postsynaptic membrane potential due to a single instance of synaptic transmission.
Identifier: GO:0050804
Synonyms: regulation of chemical synaptic transmission; regulation of synaptic transmission
Parent terms: is a regulation of trans-synaptic signaling
Regulates: regulates chemical synaptic transmission
Child terms with annotated genes: regulation of synaptic transmission, cholinergic (1); regulation of synaptic transmission, dopaminergic (3); regulation of synaptic transmission, GABAergic (13); regulation of neurotransmitter secretion (40); regulation of synaptic plasticity (98); negative regulation of synaptic transmission (9); positive regulation of synaptic transmission (60); regulation of synaptic transmission, glutamatergic (31); regulation of synaptic transmission, glycinergic (1); modulation of excitatory postsynaptic potential (13); regulation of modification of synapse structure, modulating synaptic transmission (2); postsynaptic modulation of chemical synaptic transmission (15); presynaptic modulation of chemical synaptic transmission (26); regulation of translation at synapse, modulating synaptic transmission (3); trans-synaptic signaling, modulating synaptic transmission (16); regulation of spontaneous synaptic transmission (2); regulation of trans-synaptic signaling by endocannabinoid, modulating synaptic transmission (2); regulation of neuromuscular synaptic transmission (1)
